# GRASP

Organism: Homo sapiens
Source: Harmonizome dataset DGIdb Drug Targets 2026
Set type: drug
Association: protein-drug associations by data aggregation and curation
Measurement: association by data aggregation

GRP1 (general receptor for phosphoinositides 1)-associated scaffold protein. This gene encodes a protein that functions as a molecular scaffold, linking receptors, including group 1 metabotropic glutamate receptors, to neuronal proteins. The encoded protein contains conserved domains, including a leucine zipper sequence, PDZ domain and a C-terminal PDZ-binding motif. Alternately spliced transcript variants have been observed for this gene.[provided by RefSeq, Dec 2012] (NCBI Entrez Gene Database, 160622)

Genes (1):
- GFRAL (GDNF family receptor alpha like)

Link: https://dgidb.org/results?searchType=drug&searchTerms=GRASP
